microRNA set: G alpha (s) signalling events
Species: Homo sapiens
Database: miEAA, miRPathDB Reactome mature

microRNAs (2):
hsa-miR-335-5p, hsa-miR-525-3p
